# NONHSAG012021

Organism: Homo sapiens
Source: miEAA, NPInter precursor

microRNAs (2):
hsa-mir-148a, hsa-mir-222
